GO term: nuclease activity
Species: Arabidopsis thaliana
Database: Gene Ontology annotations
Description: Catalysis of the cleavage of ester linkages within nucleic acids.
Identifier: GO:0004518
Parent terms: is a catalytic activity, acting on a nucleic acid
Child terms with annotated genes: endonuclease activity (184); exonuclease activity (92); DNA nuclease activity (72); RNA nuclease activity (209)
Aspect: molecular function
Evidence codes: IDA direct assay; IEA electronic annotation; ISS sequence or structural similarity; TAS traceable author statement

Genes annotated directly (6):
- BBD1 (bifunctional nuclease in basal defense response 1): enables, IDA PMID:20018603; IEA
- CAN (Ca-2+ dependent nuclease): enables, IDA PMID:10760589; IEA
- SEN2 (splicing endonuclease 2): enables, ISS PMID:11080584
- ZFN1 (zinc finger protein 1): enables, TAS PMID:15677315
- ZFN2 (zinc finger nuclease 2): enables, TAS PMID:15677315
- ZFN3 (zinc finger nuclease 3): enables, TAS PMID:15677315

Genes annotated directly: enables, IEA (18):
- AT5G26680 (5'-3' exonuclease family protein)
- ARP (apurinic endonuclease-redox protein)
- AT2G02550 (PIN domain-like family protein)
- AT5G51080 (RNase H family protein)
- UVH3 (5'-3' exonuclease family protein)
- AT3G01410 (Polynucleotidyl transferase, ribonuclease H-like superfamily protein)
- AT1G19660 (Wound-responsive family protein)
- AT5G42905 (Polynucleotidyl transferase, ribonuclease H-like superfamily protein)
- AT1G48360 (zinc ion binding/nucleic acid binding/hydrolase)
- AT3G48900 (single-stranded DNA endonuclease family protein)
- AT4G36050 (endonuclease/exonuclease/phosphatase family protein)
- AT1G01880 (5'-3' exonuclease family protein)
- AT5G66050 (Wound-responsive family protein)
- AT1G29630 (5'-3' exonuclease family protein)
- AT5G51170 (U6 snRNA phosphodiesterase-like protein)
- AT1G24090 (RNase H family protein)
- AT1G18090 (5'-3' exonuclease family protein)
- AT3G48425 (DNAse I-like superfamily protein)

Further genes annotated to more specific terms (271):
AGO1, AGO10, AGO2, AGO3, AGO4, AGO5, AGO6, AGO7, AGO9, AHG2, AT1G01355, AT1G04625, AT1G06450, AT1G10000, AT1G12244, AT1G14210, AT1G14220, AT1G15920, AT1G18680, AT1G19025, AT1G27220, AT1G27820, AT1G27870, AT1G27890, AT1G31500,
AT1G34380, AT1G47497, AT1G50160, AT1G52990, AT1G54440, AT1G55140, AT1G56310, AT1G61470, AT1G65070, AT1G65750, AT1G66045, AT1G73875, AT1G74390, AT1G77680, AT1G77815, AT1G80780, AT2G02410, AT2G02650, AT2G04420, AT2G06845, AT2G11205, AT2G13840, AT2G13980, AT2G15560, AT2G16520,
AT2G19610, AT2G21420, AT2G25100, AT2G25360, AT2G25370, AT2G25870, AT2G25910, AT2G26130, AT2G26135, AT2G26840, AT2G26970, AT2G30350, AT2G32070, AT2G32415, AT2G33160, AT2G34320, AT2G36110, AT2G45700, AT2G46460, AT2G48100, AT3G09510, AT3G11770, AT3G11870, AT3G12410, AT3G12420,
AT3G12430, AT3G12440, AT3G12460, AT3G12470, AT3G13280, AT3G13740, AT3G15080, AT3G15140, AT3G18500, AT3G23320, AT3G25270, AT3G25430, AT3G27970, AT3G32130, AT3G32920, AT3G43750, AT3G43837, AT3G43910, AT3G44240, AT3G45460, AT3G45480, AT3G45490, AT3G45500, AT3G45560, AT3G45570,
AT3G45577, AT3G45580, AT3G46210, AT3G50090, AT3G52050, AT3G52390, AT3G58560, AT3G58580, AT3G60940, AT3G61028, AT3G61090, AT3G61100, AT3G62050, AT3G62200, AT3G62320, AT3G62460, AT3G62850, AT4G03040, AT4G03292, AT4G09490, AT4G09775, AT4G12240, AT4G13885, AT4G17620, AT4G19670,
AT4G20480, AT4G24970, AT4G29090, AT4G30760, AT4G30900, AT4G31150, AT4G36270, AT4G37510, AT4G39810, AT5G06450, AT5G07640, AT5G07710, AT5G07810, AT5G09840, AT5G10960, AT5G11350, AT5G12220, AT5G13130, AT5G14580, AT5G19270, AT5G21030, AT5G22100, AT5G24340, AT5G25800, AT5G26617,
AT5G33330, AT5G35640, AT5G35910, AT5G37560, AT5G38747, AT5G38920, AT5G39770, AT5G40310, AT5G41190, AT5G42965, AT5G43755, AT5G44470, AT5G46580, AT5G48350, AT5G50780, AT5G52115, AT5G54090, AT5G60250, AT5G60370, AT5G60430, AT5G61090, AT5G61180, AT5G61190, AT5G61390, AT5G63960,
AT5G64450, AT5G64590, AT5G64710, AT5G65005, AtCaN2, ATNTH1, BFN1, CAF1a, CAF1b, CER7, CHR18, CPSF30, CPSF73-I, CPSF73-II, CPZ, CRH1, CRR22, CRR28, CRT1, DBR1, DCL1, DCL2, DCL3, DCL4, DME,
DML1, DML2, DML3, DMS11, DPD1, DYW1, EDA32, emb2411, EMB2730, emb2746, EMB2763, EME1A, EME1B, ENDO2, ENDO3, ENDO4, ENDO5, ERCC1, FIB2, HYL1, IRE1-1, IRE1A, MLH1, MMH-1, MRE11,
MUS81, NFD2, NTH2, OGG1, OTP51, PAE1, PAE2, PMS1, POLGAMMA1, POLGAMMA2, POP1, PR4, PRORP1, PRORP2, PRORP3, RAD51C, RECA1, RECA2, RECA3, RIF10, RNEE/G, RNS1, RNS2, RNS3, RRP41L,
RRP45a, RTL1, RTL2, RTL3, SDN1, SDN2, SDN3, SEN1, SNM1, TIL1, TIL2, TRZ1, TRZ3, TRZ4, Tudor1, Tudor2, UVH1, WRNEXO, XRN2, XRN3, XRN4
